# hereditary spastic paraplegia 28

Organism: Mus musculus
Source: Alliance of Genome Resources disease annotations
Evidence codes: IEA electronic annotation

A hereditary spastic paraplegia that has material basis in mutation in the DDHD1 gene on chromosome 14q22.

Associated genes (3):
- Sec23ip (Sec23 interacting protein): implicated via orthology, IEA based on DDL1 (Sce)
- Ddhd2 (DDHD domain containing 2): implicated via orthology, IEA based on DDL1 (Sce)
- Ddhd1 (DDHD domain containing 1): implicated via orthology, IEA based on DDHD1 (Hsa), DDL1 (Sce)

Identifier: DOID:0110779
Synonyms: autosomal recessive spastic paraplegia 28; autosomal recessive spastic paraplegia type 28; SPG28
Parent terms: is a autosomal recessive disease; is a hereditary spastic paraplegia
